Organism: Sus scrofa
Source: TISSUES (Jensen lab), experiments channel; confidence from 1 to 5 (part 3 of 3)
Aspect: BrendaTissueOBO

Genes annotated directly: confidence 1, Array, continued:
SMN1, LARP4, CDAN1, FOXO1, PCIF1, HSF4, ACOT7, INTS6L, RBBP5, INVS, DYNC1LI2, ZFP14, GTF2E2, GTF2A1, PGAM1, MAK16, NFXL1, ZDHHC9, RAB11A, DDX28, ING2, DPP9, STOX2, PFAS, LOC100512195,
RALB, IPO11, SIAE, USP40, REL, CIB1, UPRT, FUNDC2, PIK3CD, PUF60, RGL2, PCSK5, ZMYM4, COPS4, NRF1, UBE2Z, LOC100620521, MEGF6, ZZZ3, SCAF11, ANKRD11, TXNRD2, MAP3K1, DEF6, TGFBRAP1,
ASB6, CWC22, WDR13, SIKE1, ANK1, BHLHE41, NT5C, CDC25A, LRRC73, BUD13, GTPBP1, SLC17A5, MGMT, LOC100513346, VAPA, ANTXR1, C14orf119, UBXN4, TMEM63A, SPNS2, NXPE3, SCMH1, DERL1, IKBKE, RBBP6,
CLPX, RASAL2, SAMSN1, CHD6, KLHL5, FOXO4, BDP1, ORMDL1, FIP1L1, JMJD8, EDC4, VSIR, EEF1AKMT3, CSF3R, ERC1, PDCD1LG2, CSGALNACT1, CEP68, ANLN, UBE2A, LRBA, ZBTB6, BSDC1, RWDD4, PLEKHA1,
NSUN2, ANO6, THAP11, DYNLL2, NEDD4, ZNF664, F1RNZ2_PIG, PELO, SKAP1, SLC25A3, SMARCAL1, GYPC, MID1, MYO5A, ITPK1, ANG, MPLKIP, AMIGO1, ZBTB20, MIR503, TMEM170A, LDAH, DGKH, TIMM50, UMPS,
ECI2, SAMD4B, USP30, RFC2, PDCD5, ILKAP, KCTD3, GYS1, ssc-miR-30a-5p, TMOD3, TCERG1, SNX27, DCUN1D5, EIF1B, NCBP2, NONO, MIR210, CD28, LMAN1, GLB1L, FAM171B, SNF8, NAA30, LOC100522569, NAA15,
MBTPS1, ITPR3, TXNDC12, IL17F, EAPP, YBX3, TLR3, PRR30, ATP5MF, ABCF3, ANTKMT, EMG1, ZGPAT, CXXC1, ARHGAP30, FHL1, ST6GAL1, GMFG, PGM1, ADPGK, MAP3K3, EIF2B1, ROMO1, LOC100515551, F1STV2_PIG,
WDR7, MBD2, CLDN5, SCRN2, BOD1L1, SACK1A, SPECC1L, FBN1, FAM221B, PGS1, RNF5, SLCO3A1, TSKU, FCN1, TM2D3, GMNN, GRIN2C, RFC4, SND1, SLC25A24, INPP5B, TMEM184A, HCFC1R1, ESS2, ZNF511,
PCNX1, CEP85L, HIVEP2, CFP, HMGA2, PRELP, ssc-miR-769-3p, BRK1, COX4I1, ZNF24, COPS5, TSHZ1, SPOPL, TAL1, RSRC2, NUP205, TXLNG, MON2, ANKFY1, AP2A1, A0A5G2RNA6_PIG, KIF24, M6PR, EIF3D, FOXM1,
UBE2W, HMG20A, METTL16, OGFRL1, NEIL3, THOC1, P4HA3, DOK1, PSMB11, LIG3, CHCHD2, ERAL1, TMEM68, MATN4, PLA2G2C, TMEM165, MIR181A-1, GPATCH2, ARMCX3, NDUFS2, TIPARP, HSF2BP, AHI1, BLTP1, PEX19,
AAAS, CYSRT1, LMBR1, ZBTB1, EXOSC9, KIF1B, VSIG4, ACSL4, SLC29A3, DNHD1, BTRC, TEX10, FGFR1OP2, MIR935, ALDH9A1, CHUK, PIGN, SRSF10, JPT1, SLC40A1, RUFY2, USP38, MED27, CTRC, CDK10,
MPZL1, WDCP, NAPA, TRAPPC8, ARL2BP, STYX, CYRIB, LOC100623255, TRIM44, UGCG, YIPF1, EIF5B, KLF6, RBAK, RGPD4, PI4KB, STUB1, NFIB, MRRF, HNRNPLL, THUMPD3, RAB2A, ZEB2, RING1, HERC2,
VTN, SLC38A9, LRRC41, AGO1, SNAP29, HDGFL3, COL18A1, ANAPC13, RIC3, MAPKAPK3, SEC14L1, BLTP3A, MRE11, RIPK1, TRA2A, IKZF5, TPPP, TM7SF3, RPP21, CCNT1, PHC1, SCAF4, DHDDS, THSD7A, MGLL,
CUEDC2, ATP23, DTNBP1, PAPSS2, CTNS, ZNF436, ANKRD60, SHC1, NDC80, APOA4, NCL, RNF19A, ACADSB, RPL21, LRRC63, AGPAT3, CARHSP1, SQOR, ARFGEF1, CPSF2, IPO9, CCDC66, LRR1, SLC30A5, LMBR1L,
PEG3, FBXL3, TTC7A, ACO2, FAM117B, LGALSL, CHSY1, CLCN1, C16orf58, DENND2D, RAD54B, CCNG2, PSMD7, AP2B1, SS18, ITGAE, PLA2G7, EEF1D, P2RY10, AUH, PLEKHF1, SRSF5, GRSF1, CLK2, AMER1,
PRPSAP2, EYA1, CCNC, CLN8, DCTN2, MTMR3, STX6, PPM1F, ARSA, LOC110259080, CD22, KIRREL1, TRPC1, SLC4A7, ARPC5, SYNGAP1, ALDH18A1, SLC33A2, OGDH, LOC100515534, SNAPC3, FLNB, ANKRD16, LZTS2, RAB27A,
AMOT, ILDR1, THOC6, TCEA1, LAPTM4A, PRUNE1, TTLL10, EDEM3, UBXN2B, LMBRD1, AASDH, COL22A1, OGFOD2, CCNB2, ERGIC1, AMT, ABRAXAS2, AGK, CDK13, LGALS9, LZTR1, NHLRC2, TMEM175, CAMSAP1, DHFR,
MBP, EZR, NUBP1, INTS9, CCDC14, SNORC, IGSF3, DIABLO, ATP7A, BUB1B, ARHGEF16, PRSS21, CD86, LRRN4, HECTD3, MIA3, KATNA1, MTHFR, KIAA0930, OAS2, A0A286ZS34_PIG, ASAP1, ZNF792, CHIC1, CCDC93,
RNF144A, SSH1, ATN1, PRNP, LOC100514909, NT5DC1, SRBD1, BCOR, CNDP2, GRIPAP1, INHA, ZFP64, PRKAA1, UBE4B, CDIP1, SMAD2, WASL, ARPIN, ATG4C, CUTA, GDF9, ASTE1, FKBP15, REM1, VPS35,
ADAM10, RPE, PLS3, PACSIN1, CZIB, COX6B1, CTPS2, DNAJA2, SCNM1, TIMCC, LIMA1, AFG2A, BICD2, VTA1, PFKP, ZMYM5, FUNDC1, PRKCE, SMARCAD1, KIT, FBXO3, JADE1, RPP38, NCK2, EBF1,
BROX, TMBIM4, ATXN3, HSD17B10, GPER1, WDR59, NDUFAF3, FZD4, ANKRD49, IGSF1, FOXE3, SH3BP5L, DSPP, SLC11A1, TRIM8, CCL1, RAB29, HDAC7, TXNL1, MOSPD2, CYGB, PSMA3, MRPS24, FLRT3, KLHL18,
ssc-miR-92a, OTUD4, TMTC2, OPA1, PUS1, MCM9, LAMA2-2, SUCLG2, PSME4, MINK1, REPS1, ZNF292, VPS4A, MICAL3, THBS2, ZNF831, FBXL4, USO1, CEP57, FH, DNAH10, PRMT2, ARL10, SAMD8, GIGYF1,
ZNF740, ZNF507, EMC8, F1RIK6_PIG, ECM1, EHMT2, RAB18, TRAK2, UIMC1, TBC1D31, PHB1, OSTC, G2E3, VPS29, AIFM1, PTAR1, SMIM11, TMCO1, MCM10, SLC49A4, CHMP2B, FCGR2B, HIVEP1, GORASP2, TRARG1,
METTL4, TNPO1, ASH2L, SCART1, DGUOK, ZBTB10, XPO7, RIC8B, ICE1, TPM2, KIAA1549, ENOPH1, MGP, TIPE3, UST, PIM1, ST6GALNAC2, HS6ST1, TMEM41B, TULP4, TDRD12, PARM1, NGLY1, MMS22L, SPAG9,
APCDD1L, PRPS1, SP4, MIR192, CRYGN, F1RHI4_PIG, LRRC20, GP1BB, PRPF6, KREMEN1, TRIM23, EIF3J, CPOX, ZBTB7C, KIZ, SPTLC2, DENND6A, SUN2, MIF4GD, ARHGEF17, SAR1A, SORCS2, CEP76, DIS3L2, USP35,
KIF7, ABCC10, MIR320, ADGRG5, COL2A1, NSD2, EGLN1, MEMO1, ABRACL, COX17, NHEJ1, GOLM1, TRDMT1, SNX5, ALG10, RNF41, EIF3I, XPC, ZNF134, ZC3HC1, CD2AP, MECP2, ANGPT2, RBMS2, AOPEP,
PPIL4, HADHA, C18orf25, ATP9A, TTC22, UTP4, LSM3, RAB22A, METTL3, ANKRD28, CREBZF, ATP5F1E, EP300, PAX1, TMEM131, NCEH1, PSMF1, SNRPA, PDCD7, ZRANB2, TOX4, AGPS, A0A287B5Q2_PIG, COL5A1, SPOCK2,
SMPD4, VPS35L, ZNF280C, UNC45B, NABP2, NIN, GAP43, ZBBX, MBIP, PPP2R5A, RNF111, PAFAH2, OGFOD1, RCOR3, VBP1, NANOS1, CYB5A, CENPA, WSB1, MIMS2, F8A1, ATP2C1, TRAF1, CASS4, RALGDS,
KIF3C, SLC43A2, WAPL, CCDC6, EXOSC4, NFYC, LAS1L, TAF5L, TEAD4, TRIAP1, MAN1C1, COQ2, NFX1, EIF1AY, KALRN, KCNIP3, OPTN, ATG7, CTSS, CACNG8, TGFBR1, ANGEL2, ABHD6, RTL1, WWP1,
SOCS4, CHGA, ATXN7L3, APBB2, MIR1224, GART, CRKL, TNKS, ACOX1, SETDB1, HSPA14, ZNF143, ALG8, CD109, FHOD3, RGS10, AP3S2, ENSA, VPS41, KCNC2, HCFC2, FXYD5, GOSR2, LOC100152536, ERFE,
RALA, K7GKB8_PIG, HHAT, TTF2, TTL, SCML2, PRKDC, MARCHF5, GALNT10, DDX42, ZNF18, DYNC1LI1, TMEM260, LYZL6, PITPNM3, MTIF2, TTI1, INPP5D, MFSD6, LOC100736566, FAM76A, SOCS7, NKX3-1, PERP, SLC26A6,
TMEM214, MRPL18, DNAAF2, NXT2, GPR180, SRSF9, DONSON, NCKAP5L, RPL7, NFRKB, PLXNC1, SARS1, CARNMT1, HDAC2, F1SDC8_PIG, A0A287AW63_PIG, CELSR1, CCSAP, CABIN1, SNX1, TNRC18, UBE2H, PANK2, HMGXB4, RILPL1,
LOC102164547, PHETA2, ASB13, SPHK1, TMEFF2, NOTCH2, PFKL, PDPR, ITGB5, TBPL1, PYGL, MIER3, LIG4, GPATCH2L, SCARA3, LAMTOR4, ZNF606, TERF2, C2CD5, ACE2, P4HA1, LOC100156062, ATF2, XPNPEP2, PABPN1L,
SOX13, ARL8B, EYA2, PALB2, TEAD1, SNX29, COG2, IGFBP2, DCAKD, FAM120C, HECA, FICD, SRPX, CPLANE1, CDK7, LOC100156664, CDKN2A, NSD1, SETD2, RACGAP1, TFPT, RHOT1, CHMP4B, DIPK1B, SALL2,
ZNF572, LRWD1, MSL1, PLXNA4, KANSL2, CDKN3, HSPH1, SUSD1, CD79A, CCT6A, SLC6A8, MANBAL, KCTD9, RAP1GAP2, EPC2, GOPC, OR6N2, GBA2, LIN52, ADAMTS9, CIZ1, LOC100155572, GTF2IRD1, JADE2, CEP164,
RAMP2, E2F6, PACC1, SEC24D, ZNF609, TTC9C, NHS, NAP1L1, UNK, TASOR, IRAG2, BRD3, IL17RA, GRK3, PHF8, PPP2R5C, RNF170, ATP6V1A, SPG7, MIR195, POLR1D, KCTD20, DEDD, RASIP1, UHMK1,
NR1H2, BMS1, LSM14A, ZYX, PDE4B, SDCCAG8, GAB2, BRD10, SERINC1, SETD5, KLHDC7B, HAND2, AKAP10, MKKS, EIF4E3, RNF103, AQP3, HYI, DUSP2, TMEM127, XK, GPAA1, C1orf21, ZNF106, FAM204A,
WDR70, MRPL45, CAB39L, PHF10, HLTF, PALS2, S100A6, ACY1, UPTI, GNRHR2, NFE2L1, CCDC82, PTRH1, PRPS2, EPB41L1, SCYL2, GFUS, SSR3, TMEM209, RNF114, SMPDL3A, SMC1A, ALG6, YBX1, STAU1,
SC5D, SMU1, A0A287ATV8_PIG, ZCCHC17, ATF7, PLK4, CD93, LSM6, PRDM4, KCNE5, DENND4C, PSMC6, VAX1, NDUFAB1, SCAMP2, CHMP2A, TTC3, INTS7, SMARCC1, ITGB2, DAPL1, LSG1, CBFA2T2, DTL, TCN2,
TAOK2, SLC9A8, TBC1D23, VPS28, TTK, CHM, DCAF6, FBXW11, AKT2, ST6GALNAC6, EIF2B3, ARL6, GSTCD, FBXO5, KCNMB1, IGSF9, EIF2B5, SCN8A, DEK, SIN3A, TET3, NNAT, ROCK1, NOTCH4, IMP4,
PWP1, RAB3D, TTC1, SYK, FUOM, AKR1B1, NUDT4, LAMTOR3, SBNO1, CAMK2G, HEATR5B, TMX1, HADHB, CWF19L2, MYSM1, SLTM, ATP11C, IGFBP7, SNW1, ABI3BP, PIP4K2B, DNTTIP2, FOXN2, LRRC47, GPSM3,
PRKAB2, AQP5, IRAK3, PKN2, CEP97, ASNS, RMP64, ACAP1, SOS1, TBL2, ING1, HSDL2, CCL17, AAR2, KIAA1671, IRF9, KIFAP3, PRKAR1A, PSMD8, NAMPT, DCTN5, GOLGA3, CENPK, ALS2, UBA6,
NFATC2IP, ILK, HVCN1, PFDN2, KATNAL1, TRMT2A, EIF3E, PSAT1, CUL2, TMEM184B, PRKCH, CLSTN1, IDS, SERINC3, AGL, ORC4, ELOB, NME7, SLC9A9, DCT, I3LA07_PIG, GLRX5, PBXIP1, RPL35, DLGAP4,
RALGAPA1, TNPO3, SLC2A8, DYRK2, INIP, RUVBL2, PEMT, GABBR1, GTF3C3, ZBTB7A, RNF40, SMARCD1, SUSD6, VWA5B2, CDK2AP1, POLR2M, ARID4B, ABTB1, NAA60, LYPLA1, MMD, PREX1, VMA12, SLC12A6, TTLL1,
ENTPD6, APMAP, GRN, DPP6, BCL7B, CREB1, CTSB, NOVA2, ITGA3, NTN1, AKAP17B, PI4K2A, MGME1, GAMT, FANK1, CAMK4, KRT18, WDR25, NHERF2, NAV3, EMP3, SEC11A, AFTPH, DCHS1, SLC19A1,
CHP1, NEMP2, TTC14, SH3PXD2B, CEP295, GDF11, PSME1, DNAJC21, ZNF613, MTPAP, AFF4, GGA2, SENP1, UNC5B, FBH1, RPRD1B, WRAP53, RETREG3, ZFYVE27, MCCC2, A0A287B8J8_PIG, SART3, STAG1, SFXN4, ALDH6A1,
NR2C1, SESN1, COQ10B, BTD, TRMT112, ZNF23, RAB40B, SYCE2, SLC7A7, HSDL1, MALT1, ENO1, HPGD, CRY1, NME4, VPS53, MED9, RFC5, CDCA7, DNAJC14, PACSIN2, UBALD1, PJA2, RNF145, GSPT1,
TRAM1, ACAA2, OGG1, GNPTG, USF1, CEP20, MAOA, REV3L, OSGIN2, PCSK1N, GUCD1, CMTM6, SLAMF1, NFKBIL1, TOR1AIP1, MLF2, TNFAIP8, CLC, DCTPP1, MPPE1, POP7, FAR1, ABHD12, MORN4, RFK,
MTR, HSPA13, ABCB1, CDC20, PSEN1, BMP4, CEP104, ANAPC5, COG4, TNS3, ADGB, CEP192, TFB1M, SLC39A9, CD68, RCBTB2, PEX5, MMP2, MRPS22, IFT88, NRP1, SEC61A1, CRYL1, DRG1, MCL1,
PMS2, MIR133B, TAF4B, PABPC1L, ATP1A4, EIF2B2, TM9SF2, FBXW5, RIT1, B4GALT5, BPNT1, PINX1, METAP2, EN2, PEBP1, MYL9, ADAMTSL3, F1S0K0_PIG, FKBP4, NUP98, PTTG1IP, NFE2L2, MRPS26, PLAC8, CAPN15,
ASF1B, KIF14, NFS1, POLR2B, LMNB2, RNF7, OBI1, STRADA, ERLIN2, DPP8, AKTIP, MMUT, RELCH, NRXN2, TLE4, DAP3, AGAP2, NPR1, C8orf82, SUFU, MIS18BP1, OTULINL, CSK, MIF, PDE6D,
SLC30A1, INPP5K, RRP1B, ANP32E, IARS2, HSPE1, BAG2, LGALS1, DLG5, FAM185A, COPS8, DESI2, PBK, METTL25, PPP1R12B, ADK, LOC100153205, FBXO33, HIBADH, TUBGCP2, NPEPPS, CDC5L, LDLRAP1, WDR12, PIK3R1,
SYNGR1, STAT2, IL12RB1, HELLS, XKRX, KHDRBS3, RGS5, NDEL1, HIP1R, TMEM128, BTAF1, ANKIB1, FRMD4A, FAM102A, MDN1, RNF149, DNAJC9, KCTD5, CNDP1, ABCB10, ATP6V1D, CACNG4, MRPL20, PLA2G3, APEX2,
EXOC5, EBAG9, CCNE2, ST6GALNAC4, GNA12, SETD1B, LRRC40, RDX, NFASC, LMF1, PANK4, HYCC1, SERPINE2, TMEM263, MFAP3, LOC100523244, SUCLG1, TFG, SNAPC1, XRN2, SPATS2L, HADH, UBE3C, CBR4, COL11A2,
TIPIN, HELB, NKD1, MCMBP, LOC100521688, ARGLU1, CNIH1, LRPAP1, I3LAX9_PIG, TNC, RBM48, RBM18, WSCD1, EPHA5, TP53INP2, PTPN13, STARD7, TMEM231, PARP14, EXTL3, UNC50, NF1, NAA50, COQ5, GRB2,
USP45, PPP1R10, TSC22D1, LRRC45, BSCL2, AAK1, MXD1, A0A5G2RBJ3_PIG, COG1, SKIC2, BPNT2, RHNO1, HACD3, DAAM1, MFSD11, RUNX2, FGD4, SUPT7L, DCN, ACSL3, PITPNM2, ARSL, NEIL1, TM4SF20, LRRCC1,
ABCG1, FPGS, MROH1, RPA1, SEC24C, C1orf112, ADAM22, SPOP, SFRP1, PES1, CALCOCO2, CARF, PRCP, BACC1, NEMF, ADH5, AAGAB, NNT, MAU2, NEK7, TMEM154, GALT, TTC31, ACIN1, YPEL1,
TM9SF4, YIPF2, ECHDC1, PPHLN1, ARHGEF39, PRKAG1, AP2M1, ARSG, NCBP1, MOSPD1, BRIX1, TCP11L2, BLZF1, UBE2D4, FAF1, UBTD2, PAXBP1, PRMT1, FRAS1, SCYL3, KCNIP2, THUMPD2, MTA3, ABCA7, CFAP97,
TMEM70, SGCA, TPD52, SGO2, OBSL1, RBM47, IGF1R, SUPV3L1, CSMD1, PCF11, TMEM65, DCAF1, EPHX1, SLC37A1, STIP1, PSMD11, VPS72, WASHC4, ATG2B, FAIM2, GDAP2, ZNF618, F1RW79_PIG, LPAR4, KIF15,
TMEM248, UBALD2, LOC100522887, ERO1A, CEBPZ, FOXQ1, TBC1D10A, CDC6, PFKFB3, MTERF1, RPS8, ASB3, MRPL46, LPAR3, DLK2, NR4A3, SPTLC1, C12orf4, MYEF2, PEX1, MIR149, DNAJB11, C1QTNF1, I3LKY7_PIG, CRACD,
TRIM68, XPO1, COG7, CENPF, WT1, SEC61B, MOV10, RSC1A1, NOL3, SBDS, WWP2, SCARB2, OSTM1, PTPRK, NCBP3, GRIA1, PIK3C2A, ECD, PIK3R5, LTBP1, RBSN, TRIM27, SMG6, RNF150, XIAP,
RPS25, HYCC2, REXO2, CRBN, RALGPS2, NTN5, TATDN2, MTREX, RCN2, CENPW, HNRNPAB, IQSEC1, NOLC1, BCLAF3, WDR4, C2orf76, MAPK8, MAPKAPK5, GUCA2B, PRKD2, CYP4V2, ADAR, VAMP1, SLIRP, MTF1,
TRMT6, PATZ1, USP12, LHB-2, ELP2, MBD5, BNIP3, RBM22, ATL2, F8, C1QA, PTPRE, MEA1, RASGEF1A, CHD4, GGT1, TENM1, SNRNP200, RMDN1, NOM1, PRPF4, UNG, NCSTN, ZDHHC20, PAICS,
MRPS15, DPYSL2, UPF3B, TRPM7, TBC1D5, ZBTB39, TIAM1, ANK2, ATXN1, MST1R, AKAP11, SLC30A9, POLR1H, POLI, ASPDH, BAZ1A, CTIF, SLC25A38, CDKN2AIP, DES, PAX2, ARHGAP36, SPATA13, RUNX1, THSD4,
TRAK1, GMPPA, SLC6A17, ANXA8, VIRMA, GLIS2, CHORDC1, TBC1D22A, PRPF39, PDCD11, SDC4, TGFB1, CLEC3B, XRCC5, MDC1, MEX3A, TTC28, DFFA, PPARGC1A, SNRPD2, RANBP6, CRHR1, FXR1, ssc-miR-139-5p, CD40LG,
SLC39A7, DNAJC3, GJA1, HAT1, RTCB, SRGAP2, PA2G4, XPOT, UTS2, SASS6, ADAMTS13, RBM4B, FOXP4, ZFYVE1, TTI2, PRKCI, ADGRL1, RXRB, MYH1, MIR107, OAF, HERC4, TSPAN14, CCDC90B, MRPS21,
GLIS3, IKZF4, ING3, ZNF684, RBM8A, ANKMY2, TRAPPC4, PITPNA, A0A286ZHX0_PIG, BICRAL, SERPINB5, PLCB2, NARS2, ZBTB38, HNRNPD, KLHDC2, TLR2, MIR124A-2, ARID1B, STK35, RETREG2, POLR2J, LMO3, TESK1, SLCO2A1,
LIN7C, ACSL1, PIMREG, WDR86, BACH1, TVP23C, JAZF1, LOC100739719, NR3C1, CD58, E2F1, NUP155, ID2, KLHDC4, SMAP2, ASF1A, FBXO28, CCDC88A, ZNF75D, CYTH4, CD99L2, EDF1, SEC23A, LRIG2, LUC7L,
INO80, EXOC7, PPP3CA, CTDSP2, TMEM201, CNOT7, ALKBH5, ATP8B2, CENPE, HS2ST1, RBKS, PAG1, CERS2, GABPB2, PECR, CENPC, TRNAU1AP, ssc-miR-365-3p, PSMD6, DDX52, CLEC2D, MIR370, RABL6, GAPVD1, KATNIP,
MIR15A, EPHB6, KRAS, WDR55, TFIP11, ITGA1, MTMR14, RUNX3, ARHGAP45, COX5B, ZNF217, HDAC5, NDFIP1, FBXO42, MINPP1, SECISBP2, ACADVL, TTC39C, DTNB, NOL12, SCO2, SMARCA2, BCKDK, SNRPC, ITM2C,
CNOT3, RRP15, ORC3, ABCF2, PRAP1, CMAS, TMCC3, LSM2, MYD88, PPP2R1A, ADCYAP1R1, SCPEP1, TRUB2, PLEC, PTPRS, CNOT4, MED14, MESD, CALCOCO1

Genes annotated directly: confidence 2, Array (957):
A0A287BDP1_PIG, A0A287BGX5_PIG, A0A287BQ31_PIG, A0A5G2QBT0_PIG, A0A5G2QKX6_PIG, A0A5G2QVQ2_PIG, ABCB7, ABCE1, ABHD16A, ABI1, ACP5, ACSS1, ACSS3, ACTG1, ACTN1, ACTR10, ACTR1A, ACTR3, ADD3, ADGRD1, ADGRE5, ADGRG1, ADNP, AFDN, AGER,
AGFG1, AGPAT5, AIMP1, AKAP13, AKR1A1, ALG11, ANAPC1, ANAPC16, ANKRD17, ANKRD52, ANKRD9, ANOS1-2, ANP32A, ANTXR2, ANXA11, ANXA2, AOAH, AP1G1, AP3M1, APEX1, APP, ARAP2, ARCN1, ARF1, ARF6,
ARFGAP3, ARFGEF2, ARHGAP15, ARHGDIB, ARHGEF3, ARHGEF6, ARID1A, ARID2, ARL6IP1, ARL6IP6, ARMH3, ARNT, ARPC1A, ARPC1B, ARPC4, ARPP21, ARRB2, ARRDC4, ARVCF, ASH1L, ASXL2, ATAD1, ATAT1, ATF4, ATF6B,
ATF7IP, ATG4A, ATP10B, ATP11B, ATP13A3, ATP1A1, ATP2A3, ATP2B1, ATP5F1B, ATP5IF1, ATP5MC1, ATP5MC2, ATP5PB, ATP6V0A2, ATP6V0E1, ATP8, ATP8A1, ATRX, ATXN2, ATXN7, AURKA, B2M, B4GALT1, BAZ1B, BAZ2B,
BBX, BCAS3, BCL11B, BCL2L1, BCL2L11, BCL6, BCL7C, BCLAF1, BIRC6, BNIP3L, BRAF, BRCA1, BRD2, BRD4, BSG, BTG1, BUB3, BYSL, BZW1, C16orf72, C1QB, CACUL1, CALM1, CAP1, CAPRIN1,
CAPZB, CAV1, CBL, CBX3, CCAR1, CCDC186, CCDC25, CCNB1, CCND2, CCNH, CCNI, CCNL2, CCNT2, CCR9, CCT3, CCT4, CD164, CD1E, CD247, CD37, CD3E, CD3G, CD4, CD47, CD48,
CD53, CD84, CD8A, CD8B, CDC25B, CDC27, CDC42, CDC42EP3, CDC45, CDC73, CDCA7L, CDIPT, CDK19, CDK4, CDK6, CDKN1B, CDS2, CELF2, CENPI, CEP85, CETN2, CFLAR, CHD2, CHD8, CHIC2,
CHPF2, CILK1, CLDND1, CLINT1, CLOCK, CMPK1, CMTM7, CNGB1, CNIH4, CNOT1, CNOT2, CNOT6L, CNOT8, CNOT9, COL1A2, COL5A2, COL6A1, COL6A3, COPA, COPG1, CORO1C, COX5A, COX6A1, COX7A2L, CPNE1,
CPPED1, CPSF3, CPSF6, CREBBP, CRLF3, CRYZL1, CSDE1, CSNK2A1, CSNK2A2, CSTB, CSTF1, CSTF2T, CTNNB1, CTSC, CTSH, CTSV, CUL1, CUL3, CXCL12, CXCR4, CYB5B, CYFIP2, CYLD, CYTH1, DAD1,
DAZAP2, DBNDD2, DCAF7, DCP1A, DCTN4, DDIT3, DDOST, DDX17, DDX6, DEGS1, DGCR8, DGKA, DHX15, DICER1, DIMT1, DKC1, DLG1, DNTT, DOCK10, DOCK2, DOCK8, DPM1, DPY30, DROSHA, DTD1,
DYNLL1, DYNLRB1, DYNLT1, DYRK1A, ECE2, EEF1B2, EEFSEC, EIF2A, EIF3H, EIF3K, EIF3L, EIF4A1, EIF4EBP2, EIF4G3, EIF5, EIF5A, EIF6, ELF1, ELF2, ELOVL5, EMC4, EMSY, EPB41, EPC1, EPRS1,
ERCC3, ERG, ERP44, ESD, ETS1, ETV6, EWSR1, EXOC1, EXOC2, EXOC4, EXOSC7, F1S4M2_PIG, FAM53B, FAXC, FBXL20, FBXL5, FBXO21, FCGRT, FCHSD2, FEM1B, FHIP2A, FKBP1A, FKBP5, FLOT1, FN1,
FNBP1, FOXK2, FOXN3, FOXO3, FRY, FRYL, FTL, FUBP1, FUS, FUT8, FYB1, FYCO1, FYN, G3BP1, GABARAP, GANAB, GATA3, GATAD2B, GET4, GGN, GIT2, GLCCI1, GLG1, GLTP, GMFB,
GNA13, GNAI2, GNAI3, GNG2, GOLGA7, GOLPH3L, GOSR1, GOT2, GPANK1, GPAT4, GPBP1, GPI, GPR155, GPX4, GRAP2, GRK5, GSC2, GSK3B, GSR, GSTA4, GTF2A2, GTF2I, H2AC12, H2AC20, H2AW,
H2AZ1, H3-3A, HACD2, HDAC1, HDGF, HECTD2, HELZ, HIF1A, HIPK1, HIRA, HLA-DRA, HMBOX1, HMGB1, HMGN4, HNRNPA2B1, HNRNPC, HNRNPDL, HNRNPF, HNRNPK, HNRNPL, HNRNPUL1, HPSE, HSD17B8, HSP90AA1, HSP90AB1,
HSPA5, HSPD1, HTRA1, HUWE1, I3LBH4_PIG, IDH2, IFNGR1, IGBP1, IGF2BP3, IKZF2, IKZF3, IL18R1, IL2RG, ILRUN, INO80D, INPP4A, IPO5, IQGAP1, IRAK1, IRS1, IST1, ITGA4, ITK, ITM2B, ITPA,
ITPR2, ITPRIP, ITSN2, JMJD1C, JOSD1, JPT2, KANSL1, KARS1, KAT6A, KAT7, KCMF1, KCNA3, KDM2A, KDM4C, KDM5A, KDM5C, KDM6A, KHDC4, KIF2A, KIF5B, KLF12, KLF13, KLHL24, KLHL28, KLHL9,
KMT2A, KMT2C, KMT2E, KPNB1, KRT8, KRTCAP2, LANCL2, LARP1, LCK, LCLAT1, LCP1, LCP2, LDHB, LENG8, LGMN, LMBRD2, LOC100127131, LOC100302368, LOC100515348, LOC100515554, LOC100517166, LOC100519675, LOC100522145, LOC100622780, LOC100624086,
LOC100624648, LOC100624650, LOC100626318, LOC102162486, LOC102164863, LOC102165761, LOC102166678, LRCH4, LRRC28, LUM, LXN, LY6G5B, LY75, LYST, MAB21L3, MACF1, MAN1A2, MAP3K7, MAPK1, MAPK1IP1L, MAPKBP1, MAPRE1, MAPRE2, MARF1, MAX,
MBNL1, MBNL3, MCM2, MCOLN2, MDH1, MDH2, MEAF6, MED12, MED13, MED28, MED6, MEF2A, MEF2D, MEX3C, MGA, MICU2, MIR181B-2, MIR328, MIR574, MKLN1, MLEC, MLLT10, MLXIP, MMADHC, MNDA,
MOB1B, MORF4L1, MPHOSPH9, MRPL17, MRPL49, MRPS10, MSL2, MSL3, MSN, MTCL2, MTDH, MTF2, MTSS1, MYADM, MYB, MYBL2, MYH11, MYL12A, NAA25, NACA, NARS1, NBR1, NCAPG2, NCK1, NCKAP1L,
NCOA1, NCOA3, NCOA6, ND3, ND4L, NDRG1, NDUFB8, NDUFS4, NDUFV2, NELFCD, NIPBL, NIPSNAP3A, NISCH, NKRF, NKTR, NLK, NOL11, NOP58, NR2C2, NRAS, NRM, NSD3, NT5C2, NUCKS1, NUFIP2,
NUP210, NUP85, NXF1, ODF2, OGA, OGT, OLA1, OTUD5, OXA1L, PABPC1, PABPN1, PAK2, PAN3, PAPOLA, PARG, PARP8, PBX2, PCBP1, PCBP2, PCLAF, PCMTD1, PCNA, PDCD6IP, PDE4D, PDHA1,
PDIA3, PDK3, PFN1, PGAP1, PGK1, PGRMC2, PHF11, PHF19, PHF20L1, PHIP, PHKA2, PHYH, PI4KA, PIAS1, PICALM, PIK3C3, PIP4K2A, PIP5K1A, PITPNB, PKIG, PKM, PLD3, PLEKHA8, PLK1, PLP2,
PLPP3, PLTP, PNISR, PNRC1, PNRC2, POLDIP3, POLH, POLR2A, POLR2F, POPDC1, POU2F1, PPA1, PPIA, PPIL2, PPIL3, PPM1A, PPM1B, PPP1CB, PPP1R12A, PPP1R2, PPP2R1B, PPP3CB, PPP4R2, PPP4R3A, PPP4R3B,
PPP6C, PPT2, PRDM2, PRDX1, PRIMA1, PRKAR2A, PRKCQ, PRKD3, PRORP, PRP4K, PRPF40A, PRPF8, PRRC2A, PRRC2C, PRRX2, PRSS16, PSAP, PSENEN, PSMA4, PSMB1, PSMB4, PSMB6, PSME3, PSPC1, PTBP3,
PTEN, PTP4A1, PTPRC, PUM1, PUM2, PXK, PXMP4, QDPR, QKI, QRICH1, R3HDM2, RAB10, RAB14, RAB19, RAB27B, RAB5A, RABEP1, RACK1, RAD23B, RAE1, RALBP1, RALGAPB, RALY, RANBP1, RANBP9,
RASGRP1, RASSF2, RB1CC1, RBBP7, RBCK1, RBL1, RBL2, RBM15, RBM39, RC3H1, RC3H2, RCC2, RCSD1, REXO5, RFX7, RGCC, RICTOR, RMND5A, RNASEH2B, RNF10, RNF146, RNF4, RNPS1, RPA3, RPAP2,
RPL10A, RPL12, RPL14, RPL19, RPL24, RPL34, RPL36AL, RPL5, RPL6, RPRD2, RPS12, RPS18, RPS24, RPS27, RPS4X, RPS5, RPS6, RPS9, RPSA, RRAGA, RTF1, RTL6, RTN3, RUBCN, SAP130,
SAP18, SASH3, SAT1, SATB1, SCAPER, SCD5, SCML1, SDCBP, SDHA, SEC24B, SEC31A, SEL1L, SELENOF, SEMA4D, SEPTIN1, SEPTIN7, SERBP1, SERP1, SERPINB9, SERTAD2, SET, SETX, SF3A1, SF3A3, SF3B3,
SH2D1A, SH3KBP1, SIT1, SKA2, SKP2, SLA, SLA-11, SLA-2, SLA-6, SLA-DMA, SLA-DQA, SLA-DQB1, SLA-DRB1, SLAIN2, SLAMF7, SLC16A1, SLC16A10, SLC16A6, SLC25A35, SLC25A5, SLC29A1, SLC30A6, SLC31A1, SLC35A5, SLC38A2,
SLC3A2, SLC4A4, SLK, SMAD4, SMARCA5, SMC3, SMC4, SMG7, SNU13, SNX17, SOD1, SORL1, SOS2, SP1, SP3, SPARC, SPAST, SPCS2, SPNS1, SREBF2, SRF, SRGN, SRI, SRPK1, SRPRA,
SRRM2, SRRT, SRSF1, SRSF11, SRSF2, SRSF3, SRSF7, SSB, SSBP4, ssc-miR-150, ssc-miR-181d-5p, ssc-miR-202-5p, STAG2, STAM2, STAT3, STAU2, STIL, STIM1, STK17A, STK17B, STK26, STRADB, STRN, STT3A, STX16-NPEPL1,
SUMO2, SUPT20H, SUZ12, SYNCRIP, SYNJ2BP, TAB2, TACC1, TAF1, TAF2, TAF4, TAF9B, TAOK1, TAOK3, TAP1, TBATA, TBCD, TBL1XR1, TESPA1, TET1, TET2, TGFBR2, THEMIS, THOC2, THRAP3, TIAL1,
TIMP2, TLK1, TM9SF3, TMBIM6, TMED10, TMED2, TMEM131L, TMEM45A, TMEM59, TMEM9B, TMSB4X, TNFAIP3, TNFRSF1B, TNKS2, TNRC6A, TNRC6C, TOMM22, TOP2A, TOP2B, TOX, TP53INP1, TPCN1, TPR, TPX2, TRA2B,
TRAPPC6B, TRAT1, TRIOBP, TRIP12, TRRAP, TSC22D3, TSN, TTBK1, TUBB, TUT4, TXN, TXNIP, TYMS, U2SURP, UBA1, UBA3, UBAP2, UBAP2L, UBASH3B, UBB, UBE2J1, UBE2K, UBE2L3, UBE2Q1, UBE4A,
UBLCP1, UBN2, UBR4, UBXN1, UCHL5, UHRF2, UQCRC2, USP22, USP24, USP3, USP34, USP4, USP7, USP9X, UTRN, UVRAG, VAMP7, VAPB, VCP, VEZF1, VIM, VPS36, VPS4B, VTI1A, WAC,
WASHC5, WBP11, WBP1L, WDR82, WIPF1, XPO6, XRN1, YEATS2, YIPF3, YWHAH, YWHAQ, YWHAZ, ZAR1, ZBTB17, ZBTB44, ZC3H13, ZC3H14, ZC3H7A, ZC3HAV1, ZDHHC16, ZFAND3, ZFP36L2, ZMAT2, ZMYM3, ZNF148,
ZNF207, ZNF384, ZNF644, ZNF652, ZNF800, ZNRF2, ZZEF1

Genes annotated directly: confidence 3, Array (58):
- GAPDH (glyceraldehyde-3-phosphate dehydrogenase)
- PPP1CC (protein phosphatase 1 catalytic subunit gamma)
- MED13L (mediator complex subunit 13L)
- TUBA4A (tubulin alpha 4a)
- ENPP1 (ectonucleotide pyrophosphatase/phosphodiesterase 1)
- LEF1 (lymphoid enhancer binding factor 1)
- RBMX (RNA binding motif protein X-linked)
- RPL8 (ribosomal protein L8)
- COX2 (cytochrome c oxidase subunit II)
- ND5 (NADH dehydrogenase subunit 5)
- CD2 (CD2 molecule)
- EIF4H (eukaryotic translation initiation factor 4H)
- GNAS (GNAS complex locus)
- ssc-miR-10a-5p
- H1-3 (H1.3 linker histone, cluster member)
- ACTR2 (actin related protein 2)
- PTMA (prothymosin alpha)
- JAK1 (Janus kinase 1)
- ND2 (NADH dehydrogenase subunit 2)
- HNRNPA1 (heterogeneous nuclear ribonucleoprotein A1)
- SSR2 (signal sequence receptor subunit 2)
- MUC13 (mucin 13, cell surface associated)
- A0A286ZUD7_PIG
- COX3 (cytochrome c oxidase subunit III)
- DDX39B (DExD-box helicase 39B)
- YWHAB (tyrosine 3-monooxygenase/tryptophan 5-monooxygenase activation protein beta)
- LOC100621389-5
- SF3B1 (splicing factor 3b subunit 1)
- ARPC2 (actin related protein 2/3 complex subunit 2)
- CYTB (cytochrome b)
- COX1 (cytochrome c oxidase subunit I)
- CFL1 (cofilin 1)
- CD1D (CD1d molecule)
- SON (SON DNA and RNA binding protein)
- HSPA8 (heat shock protein family A (Hsp70) member 8)
- ATP6 (ATP synthase F0 subunit 6)
- ND1 (NADH dehydrogenase subunit 1)
- TMSB10 (thymosin beta 10)
- ND4 (NADH dehydrogenase subunit 4)
- EEF1A1 (eukaryotic translation elongation factor 1 alpha 1)
- CD3D (CD3 delta subunit of T-cell receptor complex)
- RHOH (ras homolog family member H)
- LAMP2 (lysosomal associated membrane protein 2)
- NUDT3 (nudix hydrolase 3)
- RAG1 (recombination activating 1)
- LOC100154071
- RPS3 (ribosomal protein S3)
- BAG6 (BAG cochaperone 6)
- SDHB (succinate dehydrogenase complex iron sulfur subunit B)
- ssc-miR-499-5p
- LPCAT3 (lysophosphatidylcholine acyltransferase 3)
- RPL4 (ribosomal protein L4)
- LOC100158121-2
- NFAT5 (nuclear factor of activated T cells 5)
- ACTB (actin beta)
- ABLIM1 (actin binding LIM protein 1)
- IGF2 (insulin like growth factor 2)
- H2AC21 (H2A clustered histone 21)

Term: thymus
A glandular structure of largely lymphoid tissue that functions especially in the development of the body's immune system, is present in the young of most vertebrates typically in the upper anterior chest or at the base of the neck, and tends to atrophy in the adult.
Identifier: BTO:0001374
Parent terms: is a lymphoid tissue; is a endocrine gland; part of thorax; part of immune system
